# Histiocytic sarcoma

Organism: Homo sapiens
Source: Enrichr library DisGeNET
Set type: genes associated with a disease
Resource: https://www.disgenet.org

Genes (30):
ADA, ANXA5, BCL6, BRAF, BTK, CASP3, CD14, CD163, CDKN2A, DCK, E4F1, HDAC9, HLA-C, HRAS, IFNB1, IFNG, IGH, IGK, ITGAM, LMNB1, MET, PLAT, PLG, POU2F2, PTEN,
SERPINB2, SLC22A2, SOD2, TNF, TRBV20OR9-2
